skeletal myofibril assembly
Gallus gallus, Gene Ontology annotations

The process whose specific outcome is the progression of the skeletal myofibril over time, from its formation to the mature structure. A skeletal myofibril is a myofibril specific to skeletal muscle cells.

Identifier: GO:0014866
Parent terms: is a myofibril assembly
Child terms with annotated genes: skeletal muscle thin filament assembly (6); skeletal muscle myosin thick filament assembly (4)
Aspect: biological process
Evidence codes: IEA electronic annotation; IMP mutant phenotype

Genes annotated directly (2):
- ANKRD1 (ankyrin repeat domain 1): involved in, IMP (occurs in skeletal muscle myoblast) PMID:24644428
- CFLAR (CASP8 and FADD like apoptosis regulator): involved in, IEA

Further genes annotated to more specific terms (8):
A0A8V0Y055 A0A8V0ZUU8 ACTA1 LMOD3 MYBPC2 MYH11 PROX1 TCAP
